WDR27 (Homo sapiens): relations recorded in curated interaction databases

WDR27 interacts with ADAM18 (BioGRID) [PMID 33961781]; ASNS (IntAct/BioGRID) [PMID 25416956]; HNRNPH1 (BioGRID) [PMID 26760575]; HNRNPL (BioGRID) [PMID 28611215]; HSPA8 (BioGRID) [PMID 33961781]; KIF14 (BioGRID) [PMID 31586073]; SHMT2 (BioGRID) [PMID 22658674]; SOX2 (BioGRID) [PMID 34732716]; SUGT1 (IntAct) [PMID 25036637].